# response to kainic acid

Organism: Rattus norvegicus
Source: Gene Ontology annotations
Aspect: biological process
Evidence codes: IEP expression pattern

Any process that results in a change in state or activity of a cell or an organism (in terms of movement, secretion, enzyme production, gene expression, etc.) as a result of a kainic acid stimulus.

Genes annotated directly (13):
- Anxa1 (annexin A1): involved in, IEP PMID:8300854
- Casp12 (caspase 12): involved in, IEP PMID:17251432
- Ctsb (cathepsin B): involved in, IEP PMID:18094625
- Ddit3 (DNA-damage inducible transcript 3): involved in, IEP PMID:17251432
- Eif2s1 (eukaryotic translation initiation factor 2 subunit alpha): involved in, IEP PMID:17251432
- Gdf10 (growth differentiation factor 10): involved in, IEP PMID:17251432
- Ireb2 (iron responsive element binding protein 2): involved in, IEP PMID:16328268
- Kcnc2 (potassium voltage-gated channel subfamily C member 2): involved in, IEP PMID:7643197
- Lcn2 (lipocalin 2): involved in, IEP PMID:26004810
- Ppp1r9b (protein phosphatase 1, regulatory subunit 9B): involved in, IEP PMID:17443789
- Ptn (pleiotrophin): involved in, IEP PMID:7477935
- Sirt1 (sirtuin 1): involved in, IEP PMID:18538940
- Slc6a12 (solute carrier family 6 member 12): involved in, IEP PMID:15248296

Further genes annotated to more specific terms (1):
Epor

Identifier: GO:1904373
Parent terms: is a response to amino acid; is a response to nitrogen compound; is a response to oxygen-containing compound
Child terms with annotated genes: cellular response to kainic acid (1)
